# Mydriasis

Organism: Homo sapiens
Source: Harmonizome dataset DisGeNET Gene-Phenotype Associations
Set type: phenotype
Association: gene-phenotype associations curated from genetic association studies
Measurement: genetic association by data aggregation from genome-wide association and other genetic association studies

Abnormal dilatation of the iris. (Human Phenotype Ontology, HP_0011499)

Genes (25):
ACTA2 ACTB APOE BAP1 CALCA CHRM3 CXCL8 CYSLTR2 EBPL ELK3 FLVCR1 GNA11 GNAQ HTR1A IL6 ITPR1 KMT2B LOXL1 NRG1 PEX10 PHOX2B PLXNA2 POU6F1 SF3B1 TLR2

Link: https://www.disgenet.org/browser/0/1/0/C0026961
